# gonad

Organism: Caenorhabditis briggsae
Source: WormBase anatomy annotations

organ producing either sperm or ova.

Genes expressed here (1):
- Cbr-lin-3 (Protein CBR-LIN-3): WBPaper00050069

Further genes annotated to more specific terms (3):
CBG02702 Cbr-hda-1 Cbr-sac-1

Identifier: WBbt:0005175
Parent terms: is a organ; part of reproductive tract; part of reproductive system
Child terms with annotated genes: hermaphrodite gonad (4); somatic gonad (3)
